GO term: L-tyrosine catabolic process
Species: Dictyostelium discoideum
Database: Gene Ontology annotations
Description: The chemical reactions and pathways resulting in the breakdown of L-tyrosine.
Identifier: GO:0006572
Synonyms: tyrosine breakdown; tyrosine catabolism; tyrosine degradation
Parent terms: is a amino acid catabolic process; is a aromatic amino acid catabolic process; is a proteinogenic amino acid catabolic process
Aspect: biological process
Evidence codes: IBA biological aspect of ancestor; ISS sequence or structural similarity

Genes annotated directly (5):
- fah (fumarylacetoacetate hydrolase): involved in, IBA
- hpd (4-hydroxyphenylpyruvate dioxygenase): involved in, ISS; IBA
- hpdl-1 (4-hydroxyphenylpyruvate dioxygenase-like protein): involved in, IBA
- hpdl-2 (4-hydroxyphenylpyruvate dioxygenase-like protein): involved in, IBA
- tat (tyrosine aminotransferase): acts upstream of or within, ISS | involved in, ISS; IBA
